Gene set: LN229-central nervous system
Species: Homo sapiens
Database: Enrichr library Achilles fitness
Set type: genes whose shRNA knockdown changes the fitness of a cancer cell line more than in other lines
Resource: http://www.broadinstitute.org/achilles

Fitness increased (26):
- ADSL (adenylosuccinate lyase)
- ALYREF (Aly/REF export factor)
- ATF7 (activating transcription factor 7)
- BCL2L1 (BCL2 like 1)
- CARS1 (cysteinyl-tRNA synthetase 1)
- CD320 (CD320 molecule)
- CRYBB2 (crystallin beta B2)
- DUS1L (dihydrouridine synthase 1 like)
- GAK (cyclin G associated kinase)
- HDAC8 (histone deacetylase 8)
- MASTL (microtubule associated serine/threonine kinase like)
- MICU1 (mitochondrial calcium uptake 1)
- MRPL38 (mitochondrial ribosomal protein L38)
- NAA10 (N-alpha-acetyltransferase 10, NatA catalytic subunit)
- PCBP1 (poly(rC) binding protein 1)
- PDCL (phosducin like)
- PGF (placental growth factor)
- POU5F1 (POU class 5 homeobox 1)
- POU5F1B (POU class 5 homeobox 1B)
- PSMA7 (proteasome 20S subunit alpha 7)
- RETSAT (retinol saturase)
- RNASE4 (ribonuclease A family member 4)
- SCAP (SREBF chaperone)
- SELE (selectin E)
- U2AF1L4 (U2 small nuclear RNA auxiliary factor 1 like 4)
- ZC3H18 (zinc finger CCCH-type containing 18)

Fitness decreased (68):
AMPD3, ARF4, ARNT, ATCAY, C11orf24, CDA, CDH20, CELF2, CHRNA4, CLSTN2, COL5A2, CWC15, DDX4, EFEMP1, ENAM, FGD4, FGD5, FGG, FKBP9P1, GATAD2A, GATM, GFUS, GPR174, GPR65, HLA-A,
HLA-B, HLA-C, HLA-G, HLA-H, HLA-J, HMOX2, IGF2R, INSM2, LPAR4, MAN2B2, MAP3K7CL, MLEC, MLKL, MYO1A, NR4A3, PAICS, PARP14, PCCA, PDCD1, PHLPP1, PLXNA4, PPP4R1, PRDX1, PRKAR2A, RPS12,
SACS, SCYL3, SKA2, SLIT2, SLX1A-SULT1A3, SLX1B-SULT1A4, SMC1A, SOX10, ST3GAL1, SULT1A3, SULT1A4, TAF8, TRPS1, TXN, UBE3B, YWHAB, ZNF101, ZNF124
